Organism: Homo sapiens
Source: miEAA, miRWalk GO mature

microRNAs (14):
- hsa-miR-760
- hsa-miR-93-3p
- hsa-miR-335-5p
- hsa-miR-877-5p
- hsa-miR-99b-3p
- hsa-miR-92a-3p
- hsa-miR-21-5p
- hsa-miR-615-3p
- hsa-miR-30d-5p
- hsa-miR-98-5p
- hsa-miR-193b-3p
- hsa-miR-10b-5p
- hsa-miR-196b-5p
- hsa-miR-122-5p

microRNA set: GO0031253 cell projection membrane
